GO term: cell adhesion involved in single-species biofilm formation
Species: Candida tropicalis MYA-3404
Database: Gene Ontology annotations
Description: The attachment of a cell to a solid substrate, via cell adhesion molecules, during the formation of a biofilm composed of microorganisms of the same species.
Identifier: GO:0043709
Parent terms: is a cell adhesion involved in biofilm formation; part of single-species submerged biofilm formation
Child terms with annotated genes: cell adhesion involved in single-species biofilm formation in or on host organism (1)
Aspect: biological process
Evidence codes: IEA electronic annotation

Genes annotated directly: acts upstream of or within, IEA (14):
- ACE2 (DNA-binding transcription factor)
- ADA2 (chromatin-binding transcription regulator)
- AHR1 (Zn(II)2Cys6 transcription factor AHR1)
- ALS6 (Als6p)
- CTRG_01910 (uncharacterized protein)
- CTRG_02229 (uncharacterized protein)
- CYR1 (adenylate cyclase)
- DSE1 (Dse1p)
- MP65 (putative family 17 glucosidase)
- PDE2 (3',5'-cyclic-nucleotide phosphodiesterase)
- PGA1 (Pga1p)
- RAS1 (Ras family GTPase)
- RBT5 (Rbt5p)
- TPK2 (cAMP-dependent protein kinase catalytic subunit)

Further genes annotated to more specific terms (1):
CTRG_00478
